# negative regulation of dendritic cell differentiation

Organism: Sus scrofa
Source: Gene Ontology annotations
Aspect: biological process
Evidence codes: IBA biological aspect of ancestor

Any process that stops, prevents or reduces the frequency, rate or extent of dendritic cell differentiation.

Genes annotated directly (1):
- TMEM176A (transmembrane protein 176A): involved in, IBA

Identifier: GO:2001199
Parent terms: is a negative regulation of leukocyte differentiation; is a regulation of dendritic cell differentiation
Regulates: negatively regulates dendritic cell differentiation
